# ABplpppa

Organism: Caenorhabditis elegans
Source: WormBase anatomy annotations

embryonic cell

Genes expressed here (5):
- egl-18 (Putative transcription factor egl-18): WBPaper00004833
- elt-6 (Transcription factor elt-6): WBPaper00004833
- hcp-3 (Histone H3-like centromeric protein hcp-3): uncertain, WBPaper00005281
- hlh-2 (Helix-loop-helix protein hlh-2): WBPaper00002826
- ten-1 (EGF-like domain-containing protein;Teneurin-1;Tox-GHH domain-containing protein): WBPaper00025239

Genes expressed here: WBPaper00040986 (33):
aptf-4, attf-2, B0310.2, C25D7.10, ceh-21, ceh-36, ceh-41, die-1, dpl-1, eef-1A.1, egl-27, F16B12.6, fkh-4, glp-1, hlh-3, isw-1, lin-13, lir-2, lsy-27, mep-1, mml-1, moe-3, nfyb-1, pes-1, sdc-2,
sdz-28, sea-1, skr-8, swsn-7, T22C8.3, tbx-11, tlp-1, ZK185.1

Identifier: WBbt:0006423
Parent terms: is a embryonic cell
